Organism: Homo sapiens
Source: TFLink, small-scale evidence

Targets (90):
- ACVR1C (activin A receptor type 1C): inferred by curator [TRED]; PMID 17202159
- AHR (aryl hydrocarbon receptor): chromatin immunoprecipitation assay, inferred by curator [GTRD, ReMap, TFactS_via_DoRothea, TRRUST]; PMID 29126285, 11259615, 22761861, 27924024, 29087512
- AKR1B1 (aldo-keto reductase family 1 member B): chromatin immunoprecipitation assay, inferred by curator [GTRD, ReMap, TRED]; PMID 29126285, 27924024, 17202159
- ALPI (alkaline phosphatase, intestinal): inferred by curator [TFactS_via_DoRothea]; PMID 22761861, 17290010
- ANGPTL4 (angiopoietin like 4): chromatin immunoprecipitation assay, inferred by curator [GTRD, ReMap, TRRUST]; PMID 29087512, 29126285, 27924024, 24330518
- ANKRD1 (ankyrin repeat domain 1): chromatin immunoprecipitation assay, inferred by curator [GTRD, ReMap, TFactS_via_DoRothea, TRED]; PMID 29126285, 11139470, 22761861, 27924024, 17202159
- APOB (apolipoprotein B): inferred by curator [TRED]; PMID 17202159
- APOC3 (apolipoprotein C3): inferred by curator [TFactS_via_DoRothea, TRRUST]; PMID 22761861, 10995777, 29087512
- AR (androgen receptor): inferred by curator [TRED]; PMID 17202159
- AREG (amphiregulin): chromatin immunoprecipitation assay, inferred by curator [GTRD, ReMap, TRED]; PMID 29126285, 27924024, 17202159
- ART4 (ADP-ribosyltransferase 4 (inactive) (Dombrock blood group)): chromatin immunoprecipitation assay, inferred by curator [ReMap, TRED]; PMID 29126285, 17202159
- ATF3 (activating transcription factor 3): chromatin immunoprecipitation assay, inferred by curator [FANTOM4_via_DoRothEA, GTRD]; PMID 27924024, 12718878, 20211142
- BAMBI (BMP and activin membrane bound inhibitor): chromatin immunoprecipitation assay, inferred by curator [GTRD, ReMap, TFactS_via_DoRothea, TRRUST]; PMID 29126285, 15240101, 22761861, 27924024, 29087512
- BCL2L1 (BCL2 like 1): chromatin immunoprecipitation assay, inferred by curator [GTRD, ReMap, TRED]; PMID 29126285, 27924024, 17202159
- BGLAP (bone gamma-carboxyglutamate protein): chromatin immunoprecipitation assay, electrophoretic mobility shift assay, inferred by curator [GTRD, HTRI, ReMap, TFactS_via_DoRothea, TRRUST]; PMID 29126285, 11278818, 22761861, 27924024, 29087512, 22900683
- BTRC (beta-transducin repeat containing E3 ubiquitin protein ligase): chromatin immunoprecipitation assay, inferred by curator [GTRD, TRED]; PMID 27924024, 17202159
- CCL2 (C-C motif chemokine ligand 2): chromatin immunoprecipitation assay, inferred by curator [GTRD, TRED]; PMID 27924024, 17202159
- CCN1 (cellular communication network factor 1): chromatin immunoprecipitation assay, inferred by curator [GTRD, ReMap, TFactS_via_DoRothea]; PMID 22761861, 16616811, 29126285, 27924024
- CCND2 (cyclin D2): chromatin immunoprecipitation assay, inferred by curator [GTRD, ReMap, TRRUST]; PMID 29087512, 29126285, 27924024, 24416423
- CCNG2 (cyclin G2): chromatin immunoprecipitation assay, inferred by curator [GTRD, IntAct_via_DoRothEA, ReMap]; PMID 21532621, 29126285, 27924024, 24234451
- CDKN1A (cyclin dependent kinase inhibitor 1A): chromatin immunoprecipitation assay, inferred by curator [GTRD, KEGG_via_DoRothEA, TRRUST]; PMID 27899662, 10506225, 27924024, 10878024, 29087512
- COL1A1 (collagen type I alpha 1 chain): chromatin immunoprecipitation assay, inferred by curator [GTRD, TFactS_via_DoRothea]; PMID 11279127, 22761861, 27924024
- COL1A2 (collagen type I alpha 2 chain): chromatin immunoprecipitation assay, inferred by curator [GTRD, TFactS_via_DoRothea]; PMID 11279127, 22761861, 27924024
- COL3A1 (collagen type III alpha 1 chain): inferred by curator [TFactS_via_DoRothea, TRED]; PMID 11279127, 17202159, 22761861
- COL5A2 (collagen type V alpha 2 chain): inferred by curator [TFactS_via_DoRothea]; PMID 11279127, 22761861
- COL6A1 (collagen type VI alpha 1 chain): chromatin immunoprecipitation assay, inferred by curator [GTRD, TFactS_via_DoRothea, TRED]; PMID 11279127, 22761861, 17202159, 27924024
- COL6A2 (collagen type VI alpha 2 chain): chromatin immunoprecipitation assay, inferred by curator [GTRD, TFactS_via_DoRothea]; PMID 11279127, 22761861, 27924024
- COL6A3 (collagen type VI alpha 3 chain): inferred by curator [TFactS_via_DoRothea, TRED]; PMID 11279127, 17202159, 22761861
- COL7A1 (collagen type VII alpha 1 chain): chromatin immunoprecipitation assay, inferred by curator [GTRD, ReMap, TFactS_via_DoRothea, TRED, TRRUST]; PMID 29126285, 9582342, 22761861, 27924024, 17202159, 29087512 and 1 more
- CREBBP (CREB binding lysine acetyltransferase): chromatin immunoprecipitation assay, inferred by curator [GTRD, TRED]; PMID 27924024, 17202159
- CTNNB1 (catenin beta 1): chromatin immunoprecipitation assay, inferred by curator [GTRD, TRED]; PMID 27924024, 17202159
- CYP17A1 (cytochrome P450 family 17 subfamily A member 1): inferred by curator [TFactS_via_DoRothea, TRRUST]; PMID 22761861, 29087512, 17786540
- CYP7A1 (cytochrome P450 family 7 subfamily A member 1): inferred by curator [TRRUST]; PMID 29087512, 17920062
- DOK1 (docking protein 1): chromatin immunoprecipitation assay, inferred by curator [ReMap, TRED]; PMID 29126285, 17202159
- DSPP (dentin sialophosphoprotein): inferred by curator [TRED]; PMID 17202159
- EDN1 (endothelin 1): chromatin immunoprecipitation assay, inferred by curator [GTRD, ReMap, TFactS_via_DoRothea, TRED]; PMID 29126285, 16740983, 22761861, 27924024, 17202159, 17376964
- EIF4ENIF1 (eukaryotic translation initiation factor 4E nuclear import factor 1): chromatin immunoprecipitation assay, inferred by curator [GTRD, ReMap, TRED]; PMID 29126285, 27924024, 17202159
- EPO (erythropoietin): inferred by curator [TFactS_via_DoRothea, TRED, TRRUST]; PMID 17202159, 22761861, 29087512, 14741200
- EPX (eosinophil peroxidase): inferred by curator [TRED, TRRUST]; PMID 17202159, 29087512, 14741200
- FOXA2 (forkhead box A2): chromatin immunoprecipitation assay, inferred by curator [GTRD, ReMap, TRRUST]; PMID 29087512, 29126285, 27924024, 21625455
- FOXP3 (forkhead box P3): inferred by curator [KEGG_via_DoRothEA, TRRUST]; PMID 20937549, 29087512, 27899662
- FST (follistatin): chromatin immunoprecipitation assay, inferred by curator [GTRD, ReMap, TRRUST]; PMID 29087512, 29126285, 27924024, 24330518
- FSTL3 (follistatin like 3): chromatin immunoprecipitation assay, inferred by curator [GTRD, ReMap, TRED, TRRUST]; PMID 29126285, 27924024, 11571638, 17202159, 29087512
- GADD45B (growth arrest and DNA damage inducible beta): chromatin immunoprecipitation assay, inferred by curator [GTRD, ReMap, TRED]; PMID 29126285, 27924024, 17202159
- GAST (gastrin): inferred by curator [TFactS_via_DoRothea]; PMID 15292219, 22761861, 16139800
- GCLC (glutamate-cysteine ligase catalytic subunit): chromatin immunoprecipitation assay, inferred by curator [GTRD, TFactS_via_DoRothea]; PMID 22761861, 15629866, 27924024
- GLI2 (GLI family zinc finger 2): chromatin immunoprecipitation assay, inferred by curator [GTRD, TFactS_via_DoRothea, TRRUST]; PMID 22761861, 29087512, 27924024, 19797115
- HEY1 (hes related family bHLH transcription factor with YRPW motif 1): chromatin immunoprecipitation assay, inferred by curator [GTRD, ReMap, TFactS_via_DoRothea]; PMID 22761861, 29126285, 27924024, 14739937
- HNF4A (hepatocyte nuclear factor 4 alpha): inferred by curator [TRED]; PMID 17202159
- ID1 (inhibitor of DNA binding 1): chromatin immunoprecipitation assay, inferred by curator [FANTOM4_via_DoRothEA, GTRD, ReMap]; PMID 27924024, 29126285, 12718878, 20211142
- ITGA11 (integrin subunit alpha 11): inferred by curator [TFactS_via_DoRothea]; PMID 22761861, 19913614
- ITGB1 (integrin subunit beta 1): chromatin immunoprecipitation assay, inferred by curator [GTRD, ReMap, TFactS_via_DoRothea]; PMID 22761861, 29126285, 27924024, 20709799
- JUN (Jun proto-oncogene, AP-1 transcription factor subunit): chromatin immunoprecipitation assay, inferred by curator [GTRD, ReMap, TFactS_via_DoRothea, TRED, TRRUST]; PMID 10022869, 29126285, 22761861, 27924024, 17202159, 29087512
- LAMC1 (laminin subunit gamma 1): chromatin immunoprecipitation assay, inferred by curator [GTRD, ReMap, TRED]; PMID 29126285, 27924024, 17202159
- LEF1 (lymphoid enhancer binding factor 1): chromatin immunoprecipitation assay, inferred by curator [GTRD, TRED]; PMID 27924024, 17202159
- LEFTY1 (left-right determination factor 1): chromatin immunoprecipitation assay, inferred by curator [GTRD, IntAct_via_DoRothEA, ReMap]; PMID 22036565, 29126285, 27924024, 24234451
- LTBP4 (latent transforming growth factor beta binding protein 4): chromatin immunoprecipitation assay, inferred by curator [GTRD, TRRUST]; PMID 23741501, 29087512, 27924024
- MET (MET proto-oncogene, receptor tyrosine kinase): chromatin immunoprecipitation assay, inferred by curator [GTRD, ReMap, TFactS_via_DoRothea]; PMID 22761861, 27924024, 29126285, 15339794
- MMP1 (matrix metallopeptidase 1): chromatin immunoprecipitation assay, inferred by curator [GTRD, ReMap, TFactS_via_DoRothea]; PMID 22761861, 10995748, 29126285, 27924024
- MMP13 (matrix metallopeptidase 13): chromatin immunoprecipitation assay, inferred by curator [GTRD, ReMap, TRED]; PMID 29126285, 27924024, 17202159
- MMP9 (matrix metallopeptidase 9): chromatin immunoprecipitation assay, inferred by curator [GTRD, ReMap, TFactS_via_DoRothea, TRED, TRRUST]; PMID 29126285, 16619037, 15086314, 22761861, 27924024, 17202159 and 1 more
- MXD1 (MAX dimerization protein 1): chromatin immunoprecipitation assay, inferred by curator [GTRD, TRRUST]; PMID 29087512, 27924024, 21345218
- MYC (MYC proto-oncogene, bHLH transcription factor): chromatin immunoprecipitation assay, inferred by curator [FANTOM4_via_DoRothEA, GTRD, KEGG_via_DoRothEA, ReMap, TRED, TRRUST]; PMID 29126285, 27899662, 17132729, 20211142, 27924024, 17114344 and 3 more
- NOL3 (nucleolar protein 3): chromatin immunoprecipitation assay, inferred by curator [GTRD, ReMap, TRED]; PMID 29126285, 27924024, 17202159
- PAX6 (paired box 6): chromatin immunoprecipitation assay, inferred by curator [GTRD, TFactS_via_DoRothea]; PMID 22761861, 17251190, 27924024
- PEX6 (peroxisomal biogenesis factor 6): chromatin immunoprecipitation assay, inferred by curator [GTRD, ReMap, TRED]; PMID 29126285, 27924024, 17202159
- POR (cytochrome p450 oxidoreductase): chromatin immunoprecipitation assay, electrophoretic mobility shift assay, inferred by curator [GTRD, HTRI, TRRUST]; PMID 21393444, 22900683, 29087512, 27924024
- POU5F1 (POU class 5 homeobox 1): inferred by curator [IntAct_via_DoRothEA]; PMID 22036565, 24234451
- PTHLH (parathyroid hormone like hormone): chromatin immunoprecipitation assay, inferred by curator [GTRD, TFactS_via_DoRothea, TRED, TRRUST]; PMID 22761861, 27924024, 17202159, 11590145, 29087512, 24330518
- SELENOP (selenoprotein P): chromatin immunoprecipitation assay, inferred by curator [GTRD, ReMap, TFactS_via_DoRothea]; PMID 29126285, 11733012, 11568450, 22761861, 27924024
- SERPINB5 (serpin family B member 5): chromatin immunoprecipitation assay, inferred by curator [GTRD, TFactS_via_DoRothea]; PMID 22761861, 27924024, 17204482
- SERPINE1 (serpin family E member 1): chromatin immunoprecipitation assay, electrophoretic mobility shift assay, inferred by curator [GTRD, HTRI, KEGG_via_DoRothEA, ReMap, TFactS_via_DoRothea, TRED, TRRUST]; PMID 29126285, 27899662, 10557285, 22761861, 17761371, 15198928 and 6 more
- SF3B2 (splicing factor 3b subunit 2): chromatin immunoprecipitation assay, inferred by curator [GTRD, TRED]; PMID 27924024, 17202159
- SMAD6 (SMAD family member 6): chromatin immunoprecipitation assay, inferred by curator [GTRD, ReMap, TRED]; PMID 29126285, 27924024, 17202159
- SMAD7 (SMAD family member 7): chromatin immunoprecipitation assay, electrophoretic mobility shift assay, inferred by curator [FANTOM4_via_DoRothEA, GTRD, HTRI, KEGG_via_DoRothEA, ReMap, TFactS_via_DoRothea, TRRUST]; PMID 10753944, 10973944, 10823886, 29126285, 27899662, 10843994 and 9 more
- STAT3 (signal transducer and activator of transcription 3): chromatin immunoprecipitation assay, inferred by curator [GTRD, IntAct_via_DoRothEA, ReMap]; PMID 25096061, 29126285, 27924024, 24234451
- TERT (telomerase reverse transcriptase): inferred by curator [TFactS_via_DoRothea, TRRUST]; PMID 16785237, 22761861, 20842112, 29087512, 17881189
- TGFB1 (transforming growth factor beta 1): chromatin immunoprecipitation assay, inferred by curator [GTRD, ReMap, TRED, TRRUST]; PMID 29126285, 19214138, 27924024, 17202159, 29087512
- TIMP1 (TIMP metallopeptidase inhibitor 1): chromatin immunoprecipitation assay, inferred by curator [GTRD, ReMap, TFactS_via_DoRothea, TRED]; PMID 29126285, 11279127, 22761861, 27924024, 17202159
- TIMP3 (TIMP metallopeptidase inhibitor 3): chromatin immunoprecipitation assay, inferred by curator [GTRD, TFactS_via_DoRothea]; PMID 22761861, 18471442, 27924024
- TNC (tenascin C): chromatin immunoprecipitation assay, inferred by curator [GTRD, ReMap, TFactS_via_DoRothea, TRED, TRRUST]; PMID 29126285, 22761861, 27924024, 15001984, 17202159, 29087512
- TNFRSF11B (TNF receptor superfamily member 11b): chromatin immunoprecipitation assay, inferred by curator [GTRD, ReMap, TFactS_via_DoRothea]; PMID 29126285, 22761861, 11451955, 27924024
- TNNC1 (troponin C1, slow skeletal and cardiac type): inferred by curator [TRED]; PMID 17202159
- VDR (vitamin D receptor): chromatin immunoprecipitation assay, inferred by curator [GTRD, TRRUST]; PMID 27924024, 29087512, 17471513
- VEGFA (vascular endothelial growth factor A): chromatin immunoprecipitation assay, inferred by curator [GTRD, ReMap, TFactS_via_DoRothea, TRED, TRRUST]; PMID 15188178, 29126285, 18952601, 22761861, 27924024, 17202159 and 2 more
- VIP (vasoactive intestinal peptide): chromatin immunoprecipitation assay, inferred by curator [ReMap, TRED]; PMID 29126285, 17202159
- ZEB2 (zinc finger E-box binding homeobox 2): chromatin immunoprecipitation assay, inferred by curator [GTRD, IntAct_via_DoRothEA, ReMap]; PMID 24234451, 29126285, 27924024, 19732720
- ZFP36 (ZFP36 zinc finger CCCH-type): chromatin immunoprecipitation assay, inferred by curator [GTRD, ReMap, TFactS_via_DoRothea, TRED, TRRUST]; PMID 12754205, 29126285, 22761861, 27924024, 17202159, 29087512
- ZMYM2 (zinc finger MYM-type containing 2): chromatin immunoprecipitation assay, inferred by curator [GTRD, ReMap, TRED]; PMID 29126285, 27924024, 17202159
- ZNF823 (zinc finger protein 823): chromatin immunoprecipitation assay, inferred by curator [GTRD, TRRUST]; PMID 29087512, 12754205, 27924024

Transcription factor: SMAD3 (SMAD family member 3)
